Organism: Homo sapiens
Source: ChIP-Atlas target genes
Method: ChIP-seq peaks within 1 kb of the transcription start site, averaged over public experiments; at most 1,000 genes are listed

Genes ranked by mean peak score (364):
RSPH14, P2RX6, RAB36, DMWD, NUP214, DYNC2I1, RFC5, RTF2, TP53BP1, MTRNR2L8, YPEL1, YARS1, S100PBP, ZNF497, TOP3B, C1orf159, PPAN-P2RY11, PPAN, SPATC1L, SWI5, GOLGA2, ACAP2, GTF2IRD2B, SDE2, H3C2,
EFHC1, PHOSPHO2, CFAP210, SCARB1, TCTN1, GTF2IRD2, MZF1, SKIC2, NELFE, TOR2A, SIK3, RSPH1, MTHFR, CLCN6, BCR, PNPLA8, SYT5, NUF2, TIGD4, DYRK1A, CTU1, ARFIP1, PAK4, E4F1, RER1,
MORN1, SACM1L, MTRNR2L2, WDR19, METTL15, KIF22, KIF18A, PPP4R3B, ASB6, RFX1, RFC2, CLIC4, DPP8, SRP9, POLR2J3, LOC112694756, CBX8, PDE4A, NAP1L1, METTL8, IQCC, DCAF17, P4HA1, TPM3, AHI1,
NOL11, LOC114841035, FKBP2, DDX46, SEC22C, NKTR, RFX2, B9D1, EIF2S2, SAMD4B, SDCBP2, NECAP2, UBXN6, KLHDC10, CFAP144, PDCD6, CHD4, RBSN, PDCD6IP, ZNF594, FAM227B, DTWD1, MED15, PRAME, PPIL2,
MRPS23, RNF139, UBXN11, RAB5A, NUCKS1, EFHB, NCBP2AS2, NCBP2, HMG20B, RNF141, DYRK3, CFAP54, YOD1, SCAF1, PFKFB2, ZNG1F, ZNG1E, ZNG1C, TCAF2, METTL13, ZNF3, ZBTB9, UCHL5, UBE2Z, SURF6,
RO60, LUC7L2, FMC1-LUC7L2, FMC1, TRAPPC3, CDK4, RMND1, PRKCSH, ODAD3, DCPH1, SCAND1, PPP1R15B, GTF2H3, EIF2B1, HIBCH, THBS3, MTX1, CIPC, DCLRE1B, AP4B1, RAD50, CYC1, SLC25A19, MYCBP, DIAPH1,
CCDC136, CAP1, ZNF768, PALB2, FBXW2, EIF1B, DCTN5, RAB5IF, CCT8, RPS16, ZNF324, UBFD1, EARS2, PGD, PA2G4, MRPL40, HIRA, CFAP69, CALR3, C19orf44, VPS26A, PRKN, PACRG, FOXJ1, PSMD9,
HPD, CLCN3, ARL6IP1, ATF3, DAXX, DACT3, CRKL, ZNF74, BCLAF1, SH2D3C, RASA4, HTRA2, ZCCHC4, DHX40, PRKAB1, MED23, TRMT2A, RANBP1, RAF1, DHTKD1, BSCL2, TRIM37, GPANK1, CSNK2B, ZNF862,
PRC1, HAT1, GUK1, EFCAB13, DHDDS, DENND4A, NKIRAS2, TUFM, SH2B1, BCL10, ZC3H10, RSPH3, CARS1, NPHP1, DDAH2, ATG5, IFT70A, MKS1, ABHD2, PACRGL, MRPL17, GNL2, KIFC1, ECI1, ZNF34,
YWHAE, TOR3A, TCTN2, SUCO, RAD23B, MVB12A, MEAK7, CC2D1B, MAN1B1, KIF27, HSDL1, DNAAF1, USP32, USP2, PTCD1, PSMC3IP, LRRC8D, HMGN2, DNAJC21, DBP, CRY2, CPSF4, YTHDF2, TMEM222, PRKRA,
PJVK, B3GALNT2, TK1, SAMD8, PICALM, METTL9, EIF3D, TFB2M, MBD4, IFT122, CNST, ZC3H3, CIMIP6, WDTC1, POT1, MFN2, STAM2, SF3B2, RBM45, TGIF1, POM121, FSIP1, PDIA4, CHLSN, RAB14,
KLHL27, GSN, FAU, AFDN, LRIF1, ZBTB45, TRIAP1, SAMHD1, MARK2, VDAC3, UBXN4, CDC37, DDIT4, CDC73, TM2D2, LYL1, ADAM9, TIPRL, DIXDC1, CCS, CCDC87, TMEM14C, TLN1, MRPS15, CREB3,
USP36, SIRT6, MICOS13, HSD11B1L, FOXN2, FER, CEP70, ANKRD24, XRRA1, SPCS2, ZSCAN32, ZNF174, VPS29, THRAP3, STRADA, RAD9B, PGP, GPR155, TRMT11, CSNK1A1, CXorf58, SFXN2, ERLIN2, CCPG1, PIERCE2,
ARL3, HINT3, EPN1, ZNRD2, OXNAD1, DPH3, HNRNPLL, EFTUD2, DNAAF19, PKD1, HMGCS1, TTC21A, POLR2J, GORASP1, CLPB, ZNF57, RRN3, PSMD5, PDPR, MRPL20, ESCO1, MIB2, ETFDH, C4orf46, GGCX,
ACOX3, TMEM127, RFESD, MYLIP, CIAO1, ACTR3, FBXL12, ENTPD7, UCP2, MECR, ATR, GPC5, FUCA1, HNRNPR

Factor: SON (SON DNA and RNA binding protein)
